MP_SMALL_KIDNEY
Mus musculus, MSigDB 2026.2.Mm, Mammalian Phenotype Ontology

reduced physical bulk one or both of the organs responsible for urine secretion

Exact source: MP:0002989

Members (403):
4933425B07Rik, a, AA986860, Abca7, Abhd17c, Ace, Actn4, Acvr2b, Adamts1, Adamts6, Adarb2, Adnp2, Aff4, Aga, Agt, Agtr2, Aldh1a2, Ambn, Amtn, Anxa1, Apcdd1, Aprt, Aqp2, Arb2a, Arhgap1,
Arhgap28, Arhgap35, Arid1b, Arid5b, Asic2, Atl3, Atmin, Atp6ap2, Atp7a, B3galt2, Babam1, Bag6, Baz2a, Bcar3, Bcl2, Bex3, Bicc1, Bmal1, Bmp4, Bmp7, Bmper, Brat1, Brd2, Bst2, C1galt1,
C1qtnf1, C1qtnf12, Cacna1c, Cacna2d2, Cand1, Cartpt, Casp2, Casp8, Ccdc198, Ccno, Cd151, Cd1d1, Cd2ap, Cdca7l, Cdk10, Cdk13, Cep55, Cfd, Chmp2b, Chordc1, Chrna2, Chrnd, Chst14, Chst2, Cir1,
Clca2, Clcnkb, Cnr2, Cobll1, Col4a3, Col4a4, Col4a5, Colec12, Cox20, Crb3, Crim1, Crlf2, Crmp1, Cthrc1, Cx3cr1, Cxadr, Cxcl14, Cxcr2, Cyp27a1, Cysltr1, Cysltr2, Dchs1, Dcn, Dedd, Dhcr7,
Dhx8, Disc1, Dkc1, Dlg1, Dnah5, Dnmbp, Dpy19l1, Drgx, Duox2, Dusp8, Dync1li1, Ebf2, Eef1d, Efemp1, Eif3m, Emx2, Eng, Eppin, Esrp1, Etv4, Extl3, Eya1, Fah, Fan1, Fancd2,
Fat4, Fer, Fgf10, Fgf20, Fgf7, Fgfr2, Fgl2, Fkbp4, Flacc1, Foxc2, Foxd1, Foxd2, Fras1, Fsd2, Fstl1, Fzd4, G0s2, G2e3, G6pc1, Galnt13, Garem1, Gata2, Gdf11, Gdnf, Gh,
Ghr, Glis2, Gm5544, Gng13, Gnpda1, Gnptab, Gnptg, Golm1, Got2, Gp2, Gpc2, Gpc3, Grem1, Grhpr, Grik3, Grip1, Gt(ROSA)26Sor, H13, Haao, Hells, Helq, Hhipl1, Hnf4g, Hoxa13, Hoxa4,
Hpse2, Hs3st5, Hsd17b2, Hsd17b3, Hspa4l, Hspa5, Id3, Igf2, Igf2bp1, Igfbp2, Iglon5, Il17a, Il17rc, Il36rn, Il9, Il9r, Ilk, Ing4, Irf3, Ism1, Itga3, Itga8, Kat8, Kcnq1ot1, Kcnt1,
Kcnt2, Kdm1a, Kdm3a, Kif13a, Kif26b, Kiss1r, Kl, Kpna2, Kynu, Lama5, Lamp1, Lgmn, Lgr4, Lifr, Lin7c, Lmod3, Lmtk2, Lmx1b, Lox, Lrrk2, Luc7l, Maf, Magi2, Map3k9, Maz,
Mc3r, Mdm2, Megf8, Mei4, Mgp, Mgst2, Mical2, Mid1, Mitf, Mllt3, Mmachc, Mmp14, Mmp2, Mocos, Morc2a, Mrgprb2, Msi2, Mstn, Mxi1, Mycn, Myom3, Naa10, Nav1, Nav2, Ncf1,
Ncoa2, Nell1, Neurl4, Nexmif, Nfat5, Nhlh2, Nkapd1, Nog, Nol3, Nono, Nos3, Notch2, Npnt, Nt5e, Odad2, Odf2l, Or9g4, Ovol1, Padi4, Parp4, Pax2, Pbx1, Pcnt, Pdcd6ip, Pdgfb,
Pds5a, Pdss2, Pebp1, Pfkfb2, Phkg1, Pi16, Pign, Pik3c2a, Pja2, Pkdcc, Plekhf2, Pllp, Plxnb2, Plxnc1, Pof1b, Por, Pou3f3, Ppia, Ppil1, Ppl, Ppm1n, Pramel12, Prep, Prkab1, Psap,
Psph, Ptgis, Ptgs2, Ptk7, Ptp4a1, Ptpn14, Pttg1, Rac1, Rbm10, Rdh10, Ren1, Ret, Rfk, Rhobtb3, Rnase11, Ror1, Rrm2b, S100a3, Sall1, Sall4, Serping1, Setd5, Sgpl1, Sik3, Six1,
Six2, Slc12a5, Slc14a2, Slc29a3, Slc2a9, Slc3a1, Slc4a1, Slc4a4, Slc7a7, Slc9a1, Slc9b1, Slit3, Smad3, Son, Sowaha, Sox14, Sphk1, Spred3, Spz1, Sra1, Ssr1, Sstr2, Stag1, Stat4, Stim1,
Stx11, Sulf2, Syce2, Taar3, Tceal1, Tceanc2, Tcf21, Tent5c, Tfap2b, Tfcp2l1, Tgds, Thbs2, Thoc2, Thop1, Timp4, Tiparp, Tkt, Tle4, Tmem132a, Tmem145, Tmem163, Tmem218, Tnfaip8l1, Tnfsf8, Tns2,
Trappc1, Trh, Trim61, Trp53, Trp53inp2, Trpv5, Tsc22d1, Tspan32, Uggt1, Umod, Unc93b1, Uox, Upf3b, Upk1a, Vamp8, Vegfa, Vstm2a, Wbp11, Wdfy3, Wdr62, Wipi1, Wnt11, Wnt9b, Wt1, Wwtr1,
Xdh, Zfp521, Zfp950
